Brown adipocyte, Adipose tissue
Homo sapiens, CellMarker 2.0

Cell Ontology: CL:0000449
Papers: Single cell transcriptomics identifies a unique adipose lineage cell population that regulates bone marrow environment. eLife 2020 (PMID 32286228)
Tissue: Adipose tissue
Condition: normal

Marker genes (1):
- UCP1 (uncoupling protein 1): experiment (PMID 32286228)
